Organism: Homo sapiens
Source: Enrichr library BioPlex 2017
Set type: proteins that physically interact with the named protein or belong to its complex
Resource: http://bioplex.hms.harvard.edu/

Genes (41):
MYBBP1A, PTCD3, MRPS9, SRBD1, URB1, HAUS4, MRPS18C, SYNCRIP, MRPS31, SNRNP70, MRPS5, MRPS35, ZNF346, POP7, DDX52, EDC3, SPOUT1, ZNF638, HAUS1, IPO5, TUT7, GAPDHS, MRPS24, DAP3, RANBP6,
LRP2, COG4, DCP1A, RPL36AL, CEBPZ, RPL26L1, CENPB, ZNF483, HERC5, ARMCX3, LENG8, RBM34, URB2, NOA1, DDX51, RPS14

Gene set: CCDC59
